Cell type: Cancer stem cell, Undefined, Astroblastoma
Species: Homo sapiens
Database: CellMarker 2.0
Papers: Characterization of stem-like cells in a new astroblastoma cell line. Experimental cell research 2017 (PMID 28232116)
Tissue: Undefined
Condition: Astroblastoma

Marker genes (9):
- CD14 (CD14 molecule): experiment (PMID 28232116)
- CD34 (CD34 molecule): experiment (PMID 28232116)
- CD44 (CD44 molecule (IN blood group)): experiment (PMID 28232116)
- ENG (endoglin): experiment (PMID 28232116)
- ITGB1 (integrin subunit beta 1): reported as CD29; experiment (PMID 28232116)
- NT5E (5'-nucleotidase ecto): reported as CD73; experiment (PMID 28232116)
- PECAM1 (platelet and endothelial cell adhesion molecule 1): reported as CD31; experiment (PMID 28232116)
- PTPRC (protein tyrosine phosphatase receptor type C): reported as CD45; experiment (PMID 28232116)
- THY1 (Thy-1 cell surface antigen): reported as CD90; experiment (PMID 28232116)
